Organism: Homo sapiens
Source: Human Phenotype Ontology gene annotations

Genes with this phenotype in their diseases (3):
- PMP22 (peripheral myelin protein 22): hereditary neuropathy with liability to pressure palsies (OMIM:162500, 1/1)
- SPTLC2 (serine palmitoyltransferase long chain base subunit 2): neuropathy, hereditary sensory and autonomic, type 1C (OMIM:613640, 1/2)
- COMP (cartilage oligomeric matrix protein): carpal tunnel syndrome 2 (OMIM:619161, 14/14)

Phenotype: Hand paresthesia
Tingling (often referred to as a pins and needles feeling) and numbness in the hand.
Identifier: HP:0033660
Synonyms: Hand tingling
Parent terms: is a Acroparesthesia
